microRNA set: ZSWIM1
Species: Homo sapiens
Database: miEAA, miRTarBase mature

microRNAs (68):
hsa-miR-574-5p, hsa-miR-4650-3p, hsa-miR-2114-5p, hsa-miR-4475, hsa-miR-363-5p, hsa-miR-3929, hsa-miR-940, hsa-miR-3115, hsa-miR-372-5p, hsa-miR-371b-5p, hsa-miR-3529-5p, hsa-miR-4649-3p, hsa-miR-6893-5p, hsa-miR-4709-5p, hsa-miR-3927-3p, hsa-miR-371a-5p, hsa-miR-488-5p, hsa-miR-6165, hsa-miR-485-5p, hsa-miR-1293, hsa-miR-6756-5p, hsa-miR-6867-5p, hsa-miR-513c-5p, hsa-miR-379-5p, hsa-miR-4524a-3p,
hsa-miR-4643, hsa-miR-4768-3p, hsa-miR-6884-5p, hsa-miR-196a-5p, hsa-miR-642b-3p, hsa-miR-3146, hsa-miR-6745, hsa-miR-1237-3p, hsa-miR-1827, hsa-miR-1972, hsa-miR-15a-3p, hsa-miR-4722-5p, hsa-miR-3667-5p, hsa-miR-122-5p, hsa-miR-6510-5p, hsa-miR-1248, hsa-miR-4451, hsa-miR-642a-3p, hsa-miR-6892-5p, hsa-miR-6770-5p, hsa-miR-514b-5p, hsa-miR-4483, hsa-miR-6766-5p, hsa-miR-4690-5p, hsa-miR-5588-3p,
hsa-miR-6831-5p, hsa-miR-4478, hsa-miR-20b-3p, hsa-miR-373-5p, hsa-miR-6746-5p, hsa-miR-5091, hsa-miR-6720-3p, hsa-miR-93-5p, hsa-miR-223-5p, hsa-miR-6771-5p, hsa-miR-616-5p, hsa-miR-665, hsa-miR-6868-3p, hsa-miR-7160-5p, hsa-miR-6808-5p, hsa-miR-1253, hsa-miR-196b-5p, hsa-miR-3529-3p
